turnpenny-fry syndrome
Homo sapiens, GenCC gene-disease validity submissions

Identifier: MONDO:0032707

Genes (1):
- PCGF2 (polycomb group ring finger 2): limited (autosomal dominant, Ambry Genetics); definitive (autosomal dominant, ClinGen) PMID:30343942 PMID:34750959; strong (autosomal dominant, Labcorp Genetics (formerly Invitae)) PMID:25533962 PMID:28135719; strong (autosomal dominant, G2P) PMID:30343942 PMID:30526864; 3 more
